resolution of mitotic recombination intermediates
Schizosaccharomyces pombe, Gene Ontology annotations

The cleavage and rejoining of intermediates, mitotic recombination to produce two intact molecules in which genetic material has been exchanged.

Identifier: GO:0071140
Parent terms: is a resolution of DNA recombination intermediates; part of mitotic recombination
Aspect: biological process
Evidence codes: IMP mutant phenotype

Genes annotated directly (1):
- rqh1 (RecQ type DNA helicase Rqh1): involved in, IMP PMID:15889146
